microRNA set: mir-4791
Organism: Homo sapiens
Source: miEAA, miRBase Family precursor

microRNAs (1):
hsa-mir-4791
